Organism: Rattus norvegicus
Source: DrugCentral

Targets (4):
- Ptger1 (prostaglandin E receptor 1): agonist; pKi 7.9; gpcr
- Ptger2 (prostaglandin E receptor 2): agonist; pKi 5.9; gpcr
- Ptger3 (prostaglandin E receptor 3): agonist; pEC50 9.2; gpcr
- Ptgir (prostaglandin I2 receptor): pEC50 9.16; gpcr

Compound: iloprost
